Organism: Caenorhabditis elegans
Source: WormEnrichr library GO Biological Process GeneRIF Predicted zscore
Set type: genes predicted for the term from their co-expression with genes already linked to it

Genes (200):
rig-3, fln-2, jac-1, inx-5, unc-5, hlh-30, soc-2, R03H10.2, unc-53, jph-1, hst-3.2, hpk-1, ptp-3, klc-2, gap-2, syd-9, F43B10.1, gogo-1, unc-73, pry-1, tmem-24, egl-30, ncam-1, F11D5.1, lin-14,
arrd-25, mig-15, ptp-1, vab-3, W06H8.6, C35E7.4, T13H5.1, syg-2, dex-1, unc-2, ZC190.4, dyc-1, cdh-9, hlb-1, aat-3, unc-103, slo-1, zoo-1, tmc-2, ddr-2, unc-44, frm-5.1, sem-4, blmp-1, sup-37,
mig-10, alg-1, zfp-1, scd-1, C11E4.6, F57A8.1, C02B10.3, mrp-1, dlg-1, toca-1, atgp-1, ldb-1, bug-1, shn-1, F14B8.5, ttx-1, egl-19, acy-3, rsf-1, nsy-4, hum-6, dre-1, egl-44, unc-112, exc-7,
fmil-1, F53B3.5, rrc-1, plx-2, grdn-1, mec-8, F46H5.4, igcm-1, T28D6.4, lin-59, ctbp-1, aex-3, ftt-2, gldi-9, acy-1, nhr-25, tag-278, unc-115, miz-1, F32B5.7, F28E10.1, C17H11.6, T23F2.2, inx-13, lad-2,
nhr-46, pssy-1, ncx-3, efn-2, wdr-62, C34C12.6, tpa-1, myrf-2, unc-36, dpy-23, dnbp-1, rgl-1, kin-29, madd-2, W01C8.5, nsy-1, lin-17, nlr-1, nlg-1, sax-3, lin-2, eri-12, clc-6, magi-1, slt-1,
agr-1, ebax-1, hif-1, K09F5.6, hum-4, ltd-1, zag-1, unc-70, syd-2, zfh-2, clc-8, egl-15, daf-3, tlp-1, set-19, F10G8.8, spv-1, Y67D8C.9, dsh-1, dep-1, bam-2, unc-6, F54E4.3, prmn-1, dys-1,
sup-12, rpm-1, apa-2, uig-1, sdn-1, W03G11.4, gldi-7, syd-1, ZK287.1, F33G12.6, kin-20, B0198.3, daf-19, jmjd-3.1, exc-5, inx-1, cdh-1, atf-6, attf-4, rig-1, K10D3.4, spc-1, nrx-1, Y64G10A.7, T14B1.1,
max-1, nab-1, rhgf-1, ptrn-1, ceh-20, gfrl-1, ctn-1, chts-1, T19C4.1, lrch-1, asd-2, deb-1, che-3, ttbk-7, ceh-6, frm-3, ttyh-1, unc-83, F47G4.4, syg-1, klp-3, cfi-1, sma-9, inx-12, gly-6

Gene set: pharyngeal muscle development (GO:0043282)
